Organism: Schizosaccharomyces pombe
Source: PomBase single-locus phenotype annotations

Genes whose perturbation gives this phenotype (1):
- srk1 (MAPK-activated protein kinase Srk1): srk1delta (deletion, microscopy) PMID:26575035

Phenotype: decreased monopolar index
A cell population phenotype in which the monopolar index is lower than normal. The monopolar index is the proportion of the population undergoing monopolar growth at any given time.
Identifier: FYPO:0003534
Synonyms: decreased number of cells undergoing monopolar growth; reduced monopolar index
Parent terms: is a cell population phenotype; is a abnormal phenotype
